BL5777 (WTAP)
Homo sapiens, Harmonizome dataset NURSA Protein Complexes

Set type: protein complex
Association: protein-protein complex associations by identification of protein in complex recovered using IP-MS
Measurement: protein complex by immuno-precipitation followed by mass spectrometry

Genes (281):
YWHAE, TARDBP, YBX1, RPL29, ACTC1, PHF6, CNOT12, SRSF3, C4B, HSPD1, RBM15B, LUC7L3, DDX19A, PRPF19, MAD2L1, HDAC1, RPL26L1, THRAP3, HNRNPU, RPL14, SQSTM1, NFAT5, HSPB1, EPRS1, TRA2A,
RARS1, RPS24, HNRNPD, DBT, HSP90AB1, LUC7L2, NUCLEOLIN, HNRNPL, KPNA2, HNRNPC, RPL18, U2AF2, HSPA6, IQGAP1, ZC3H13, RPS27A, MYH9, ELOB, CCT8, HSPA5, H2BC10, TOP2B, RPS3, WDR82, NDRG1,
RPL35, RPL21, ILF2, ANLN, HNRNPA3, ALYREF, SPTA1, ZC3H14, TUBA1B, VIRMA, HSPA8, RACGAP1, PHGDH, HNRNPR, YBX3, MOV10, RPL24, PABPC4, PDHA1, RPL27, RPS23, PUF60, RAN, RPS14, PRDX1,
RPLP0, ZC3H18, RFC5, SRSF9, HNRNPF, CHTOP, PALLD, RPL22, HNRNPH2, RIF1, ELAVL1, RPL3, DLAT, MAGED2, FAM161A, PRRC2A, TRIP13, POLR1G, WDR36, EIF5B, DYNC1H1, HNRNPH1, DDX21, BRD7, TAF10,
EIF2S1, RPL5, PCBP1, GTF3C3, RPL10A, SYNCRIP, HNRNPA2B1, RPS11, SMARCC2, HNRNPM, SNRPB2, CDC5L, PCMT1, SRSF10, GIT1, RPLP2, LARP1, TUBB, NPM1, RPL27A, DDX5, RBM26, ILF3, RPL10, PTBP1,
XPO1, NUDT21, TPI1, UBR5, GTF3C2, IGF2BP3, RPL11, SKP1, EXOSC2, HSPA1L, SRSF7, CPSF7, SLTM, CSTA, PCBP2, ACTL6A, HNRNPK, NTPCR, EBNA1BP2, SYMPK, NAT10, UBE2K, TUBB3, HNRNPUL1, SNRNP200,
TUBB4B, RPS18, YWHAB, CPSF4, API5, NHP2, RPL7A, PRPF40A, RPS13, SRSF1, DHX9, RBM4, RPL6, HNRNPAB, NCBP1, MATR3, YTHDC1, RPS4Y1, RPL13, CCT3, TUBA3E, RPL7, CPSF1, DCD, H2AC8,
SRRM2, HSPA1B, TOP1, RPS25, RBM25, RUVBL1, RFC2, BCAS2, ACTB, RPS4X, EFTUD2, RPL4, MAD1L1, TRA2B, NOP56, CDKN2AIP, MARS1, AIMP2, LDHA, PABPC1, RPLP1, CFAP20, CBLL1, ENO4, H1-1,
RFC3, DDX17, EIF2S3, KIF23, EXOSC3, POLR1A, MYL6, DLD, GTF2I, RBMXL1, TKT, RPL15, RPS2, RBM8A, RBMX, C4A, RPL23A, DDX52, EXOSC10, RFC4, TUBA4A, VIM, ADGRB3, MDC1, CRIP2,
RPS6, WDHD1, DNM2, FIP1L1, NUMA1, GIT2, RPL31, THOC2, PRG2, SRP14, HNRNPA1, RPS8, THOC5, SYN3, PDHB, SRRM1, EIF4A3, RBM15, CCT7, CRBN, RPS9, RPL28, KPNB1, SPEN, TOP2A,
DDX46, RBBP4, EIF4A1, HSP90AA1, PDHX, SRRT, DDB1, IARS1, RPS17, CPSF6, RPS15, ANAPC1, RPS3A, PDS5A, RPL18A, METTL3, PARP1, METTL14, ACACA, RPL19, ELOA, WTAP, PRPF8, ALDOA, RPS16,
RBM39, HSPA9, HNRNPA0, PIP, GAPDH, SP1
